Organism: Rattus norvegicus
Source: Alliance of Genome Resources disease annotations
Evidence codes: IEA electronic annotation

Associated genes (1):
- Pold3 (DNA polymerase delta 3, accessory subunit): implicated via orthology, IEA based on POLD3 (Hsa)

Disease: immunodeficiency 122
A T cell, B cell, and NK cell deficiency that is characterized by early-infantile onset of recurrent viral and bacterial infections of the respiratory tract and skin and that has material basis in homozygous mutation in the POLD3 gene on chromosome 11q13.
Identifier: DOID:0061088
Synonyms: IMD122; POLD3-RELATED DISORDER
Parent terms: is a autosomal recessive disease; is a T cell, B cell, and NK cell deficiency
